# ZNF582 (zinc finger protein 582)

Organism: Homo sapiens
Source: ChEA3 tissue library, muscle
Content: genes co-expressed with the factor in samples of this tissue

Co-expressed genes (300):
BBS12, C14orf119, TCEAL8, CFAP20, TMEM267, ACTRT3, SLC35B3, TMEM167B, EIF5A2, EDA2R, UBLCP1, ARFIP1, FAF2, CHIC2, YPEL5, BCL10, TRIP4, VPS26A, PIGV, ZNF155, ZNF223, GTF2H1, ARL6, C5orf15, HYLS1,
SNX6, PABPC5, UNC50, RP2, COMMD2, TCEA1, ANKRA2, ARL13B, GSKIP, SNX7, TVP23B, ARF4, SAP30, ARB2A, NECAP1, ALG2, SMG8, COMMD8, LURAP1L, ZMAT3, LRRC27, CFAP119, REXO2, B9D1, SLC39A9,
C1GALT1C1, CBX8, TBPL1, LDAH, STT3A, IFT20, TRAM1L1, UFM1, TTC8, RAP1GDS1, ATP10D, GOLGA5, CALU, SACM1L, TBCEL, MYL12B, ARPC5, CREB3, TM9SF2, TXNDC12, COQ10B, TXNDC9, CHMP5, ARFGAP3, SEC31A,
YIPF5, TMCO1, ZNF311, PI4K2A, KRCC1, ABI1, TRAM1, TMEM50A, TMEM263, ARMCX3, GLT8D1, ZNF354A, GLRB, COPB1, TMEM248, TMED10, RAB11A, OSTM1, PRMT2, ZNF474, KIAA1586, FAM32A, GTF2E2, SRP54, TM2D2,
ATL1, BTN2A2, SERINC3, MINPP1, SLC39A6, RAB5A, PRRC1, VPS41, TERF2IP, ZSCAN16, METTL4, DOLK, MXRA7, C6orf62, DPY19L1, TEX22, CETN3, PLRG1, ZFP69, CCDC89, RDH11, CTD-2514C3.1, M6PR, C9, ADAM10,
SPATA18, TMX3, TOR1A, CISD2, CETN2, ERLEC1, GPX8, ADH5, ZMPSTE24, DAZAP2, NIPA2, VCF1, POLR2G, DNAJC3, PKD2, IFT80, PIGK, JKAMP, SNX17, ZSCAN23, ERP44, BBS7, CFAP97, RBAK-RBAKDN, SLC35A5,
RBBP9, PDCD6IP, GARS1, TTC9C, BBS10, IKBIP, HSPA13, LEPROT, LRR1, RP11-729L2.2, XPOT, H2AC25, TMEM167A, MAP9, ZNF222, MSANTD3, MTPN, ANKRD49, MANEA, MED19, RP11-301M17.1, BNIP3L, GEMIN8, STX2, STAM2,
DUSP14, UBE2Z, TMEM59, AZI2, ORMDL1, POP4, ELMOD2, NSUN3, TWF1, SEL1L, LIMA1, ANKRD42, FAM3C, CMKLR2, PDCL, PANO1, FBXO8, CDK20, MGAT2, MSL3B, BFAR, AKR1A1, OSTF1, DTD2, LAPTM4A,
PGM3, MEA1, HYAL3, OSTC, SERPINB8, PRKACB, MINDY3, NUDT5, SLC25A14, DYRK3, EXTL2, DDAH2, TCEAL9, SMIM10, TLCD5, TMEM217, SLC9D1, CCDC112, ARL3, TRMT10A, ORC5, TIGAR, TAX1BP1, IFI27L2, HPF1,
GNG12, VAMP7, AP3S1, ARL1, SEC23B, SLC39A7, BTBD10, ARMCX2, SSR1, PSPH, SNRPB2, ASB7, ARL4D, OSCP1, SLC9B2, GLS, ATP6AP2, TRIQK, PRNP, SLC71A2, SPTLC1, TARS1, OAT, SPIN3, EDEM2,
CLBA1, WWC2, LZTFL1, MAP3K7, ERP29, FAM114A1, DAB2, MAGEE1, ANKRD13C-DT, DNAAF2, PDCD10, SLC30A1, DCAF13, ADSS2, TAX1BP3, BUD31, RPS27L, PXDC1, POLH, PPIB, CDR2, FAS, PDZD11, TLCD1, ALG8,
DYNLT3, RAB9A, UBE2E2, DYNC1I2, VANGL1, COG6, SWI5, IFT43, RALA, DCAF17, NMI, PSMD10, SSR3, CMTM6, APH1B, VPS4B, CDK2AP1, KIF3B, ALDH1L2, LSM1, CNIH1, MESD, BDH2, SGCE, SLC31A1
